SYT6
Homo sapiens, miEAA, miRTarBase mature

microRNAs (11):
- hsa-miR-634
- hsa-miR-627-3p
- hsa-miR-3685
- hsa-miR-4755-5p
- hsa-miR-6832-3p
- hsa-miR-4446-5p
- hsa-miR-204-5p
- hsa-miR-5006-3p
- hsa-miR-623
- hsa-miR-155-3p
- hsa-miR-211-5p
